GO term: cellular oxidant detoxification
Species: Nakaseomyces glabratus CBS 138
Database: Gene Ontology annotations
Description: Any process carried out at the cellular level that reduces or removes the toxicity superoxide radicals or hydrogen peroxide.
Identifier: GO:0098869
Parent terms: is a cellular detoxification
Child terms with annotated genes: removal of superoxide radicals (5); cellular detoxification of hydrogen peroxide (3)
Aspect: biological process
Evidence codes: IEA electronic annotation

Genes annotated directly (1):
- CAGL0A04433g: acts upstream of or within, IEA

Further genes annotated to more specific terms (8):
CAGL0E04356g, CAGL0K05813g, CTA1, GPX2, LYS7, TRR1, TRR2, TSA1
